Organism: Homo sapiens
Source: Probes & Drugs

Targets (4):
- ALDH1A1 (aldehyde dehydrogenase 1 family member A1): biochemical pActivity 4.55
- HPGD (15-hydroxyprostaglandin dehydrogenase): biochemical pActivity 4.55
- HSD17B10 (hydroxysteroid 17-beta dehydrogenase 10): biochemical pActivity 4.5
- KDM4E (lysine demethylase 4E): biochemical pActivity 4.6

Compound: PD228382
